CHRNB1 (Homo sapiens): relations recorded in curated interaction databases

CHRNB1 interacts with AGTRAP (BioGRID) [PMID 33961781]; APOL2 (BioGRID) [PMID 33961781]; ASB6 (IntAct/BioGRID) [PMID 32296183]; ATF6 (BioGRID) [PMID 33961781]; BET1 (BioGRID) [PMID 33961781]; BNIP1 (BioGRID) [PMID 33961781]; C1orf43 (BioGRID) [PMID 33961781]; CISD2 (BioGRID) [PMID 33961781]; COPS6 (IntAct/HPRD) [PMID 16169070]; DAG1 (BioGRID) [PMID 33961781]; DNAJC18 (BioGRID) [PMID 33961781]; DNAJC30 (BioGRID) [PMID 33961781]; EDA (BioGRID) [PMID 33961781]; GHDC (BioGRID) [PMID 33961781]; LEMD2 (BioGRID) [PMID 33961781]; LRP12 (BioGRID) [PMID 33961781]; LRRC8A (BioGRID) [PMID 33961781]; MFAP3 (BioGRID) [PMID 33961781]; MINDY1 (BioGRID) [PMID 33961781]; PCNX3 (BioGRID) [PMID 33961781]; PDZD8 (BioGRID) [PMID 33961781]; POM121 (BioGRID) [PMID 33961781]; POM121C (BioGRID) [PMID 33961781]; RAPSN (HPRD) [PMID 16280586]; RHBDD1 (BioGRID) [PMID 33961781].
CHRNB1 interacts with SARAF (BioGRID) [PMID 33961781]; SPPL2B (BioGRID) [PMID 33961781]; TMEM63A (BioGRID) [PMID 33961781]; VWA1 (BioGRID) [PMID 33961781]; WLS (BioGRID) [PMID 33961781]; ZBTB33 (BioGRID) [PMID 33961781].